Compound: ATN-161
Species: Homo sapiens
Database: DGIdb

Targets (4):
- ITGA5 (integrin subunit alpha 5): inhibitor; ChEMBL
- ITGAV (integrin subunit alpha V): inhibitor; ChEMBL
- ITGB1 (integrin subunit beta 1): inhibitor; ChEMBL
- ITGB3 (integrin subunit beta 3): inhibitor; ChEMBL
